Organism: Canis lupus familiaris
Source: Gene Ontology annotations
Aspect: biological process
Evidence codes: IEA electronic annotation

Genes annotated directly (1):
- THG1L (tRNA-histidine guanylyltransferase 1 like): involved in, IEA

Further genes annotated to more specific terms (13):
- TRMT10C (tRNA methyltransferase 10C, mitochondrial RNase P subunit)
- PRORP (protein only RNase P catalytic subunit)
- POP5 (POP5 homolog, ribonuclease P/MRP subunit)
- POP1 (POP1 homolog, ribonuclease P/MRP subunit)
- POP7 (POP7 homolog, ribonuclease P/MRP subunit)
- HSD17B10 (hydroxysteroid 17-beta dehydrogenase 10)
- SSB (small RNA binding exonuclease protection factor La)
- LOC486757 (ribonuclease P protein subunit p25-like protein)
- RPP38 (ribonuclease P/MRP subunit p38)
- RPP25 (ribonuclease P and MRP subunit p25)
- RPP30 (ribonuclease P/MRP subunit p30)
- RPP40 (ribonuclease P/MRP subunit p40)
- POP4 (POP4 homolog, ribonuclease P/MRP subunit)

GO term: tRNA 5'-end processing
The process in which the 5' end of a pre-tRNA molecule is converted to that of a mature tRNA.
Identifier: GO:0099116
Synonyms: tRNA 5' processing
Parent terms: is a RNA 5'-end processing; is a tRNA processing
Child terms with annotated genes: tRNA 5'-leader removal (11); mitochondrial tRNA 5'-end processing (3)
